Organism: Homo sapiens
Source: miEAA, miRPathDB GO Biological process mature

microRNAs (13):
hsa-miR-200b-3p, hsa-miR-99a-5p, hsa-miR-200c-3p, hsa-miR-105-5p, hsa-miR-365a-3p, hsa-miR-451a, hsa-miR-126-3p, hsa-miR-429, hsa-miR-146a-5p, hsa-miR-148a-3p, hsa-miR-184, hsa-miR-422a, hsa-miR-494-3p

microRNA set: T cell homeostasis
